Organism: Homo sapiens
Source: miEAA, miRTarBase mature

microRNAs (71):
- hsa-miR-4438
- hsa-miR-6832-3p
- hsa-miR-6883-5p
- hsa-miR-3613-3p
- hsa-miR-372-5p
- hsa-miR-1273h-5p
- hsa-miR-30b-3p
- hsa-miR-4303
- hsa-let-7i-5p
- hsa-miR-371a-5p
- hsa-let-7d-5p
- hsa-miR-4500
- hsa-miR-373-5p
- hsa-miR-3529-3p
- hsa-miR-7106-5p
- hsa-miR-181d-3p
- hsa-let-7b-5p
- hsa-let-7c-5p
- hsa-miR-6801-5p
- hsa-miR-3118
- hsa-miR-3689b-3p
- hsa-miR-98-5p
- hsa-miR-4722-3p
- hsa-miR-6831-5p
- hsa-miR-6073
- hsa-miR-4451
- hsa-miR-7151-3p
- hsa-miR-3689a-3p
- hsa-miR-26b-5p
- hsa-let-7a-5p
- hsa-miR-4762-3p
- hsa-miR-1203
- hsa-miR-150-5p
- hsa-miR-155-5p
- hsa-miR-5186
- hsa-miR-4458
- hsa-miR-6086
- hsa-miR-4682
- hsa-miR-4728-5p
- hsa-miR-1261
- hsa-miR-6799-5p
- hsa-miR-6516-5p
- hsa-let-7e-5p
- hsa-let-7g-5p
- hsa-miR-4668-5p
- hsa-miR-6780a-5p
- hsa-miR-371b-5p
- hsa-miR-377-5p
- hsa-miR-6720-3p
- hsa-miR-589-3p
- hsa-miR-134-5p
- hsa-miR-4487
- hsa-miR-6727-3p
- hsa-miR-3689c
- hsa-let-7f-5p
- hsa-miR-558
- hsa-miR-3927-3p
- hsa-miR-616-5p
- hsa-miR-3192-5p
- hsa-miR-6499-3p
- hsa-miR-3160-3p
- hsa-miR-661
- hsa-miR-4763-5p
- hsa-miR-6779-5p
- hsa-miR-6785-5p
- hsa-miR-490-5p
- hsa-miR-7153-3p
- hsa-miR-455-3p
- hsa-miR-142-3p
- hsa-miR-4715-3p
- hsa-miR-149-3p

microRNA set: INTS7
